microRNA set: regulation of cytokine production (GO:0001817)
Species: Homo sapiens
Database: miEAA, GO Annotations indirect mature

microRNAs (1066):
hsa-let-7a-5p, hsa-let-7b-5p, hsa-let-7c-3p, hsa-let-7c-5p, hsa-let-7d-5p, hsa-let-7e-5p, hsa-let-7f-5p, hsa-let-7g-5p, hsa-let-7i-5p, hsa-miR-1-3p, hsa-miR-100-3p, hsa-miR-100-5p, hsa-miR-103a-2-5p, hsa-miR-103a-3p, hsa-miR-103b, hsa-miR-106a-5p, hsa-miR-106b-5p, hsa-miR-107, hsa-miR-10a-5p, hsa-miR-10b-3p, hsa-miR-10b-5p, hsa-miR-1178-3p, hsa-miR-1185-5p, hsa-miR-1197, hsa-miR-1207-3p,
hsa-miR-1207-5p, hsa-miR-122-5p, hsa-miR-1224-3p, hsa-miR-1226-3p, hsa-miR-1226-5p, hsa-miR-1228-3p, hsa-miR-1229-3p, hsa-miR-1234-3p, hsa-miR-124-3p, hsa-miR-1248, hsa-miR-1249-5p, hsa-miR-1252-5p, hsa-miR-1253, hsa-miR-1255a, hsa-miR-1255b-5p, hsa-miR-1257, hsa-miR-125a-3p, hsa-miR-125b-2-3p, hsa-miR-1260b, hsa-miR-1266-3p, hsa-miR-1267, hsa-miR-127-3p, hsa-miR-127-5p, hsa-miR-1273h-5p, hsa-miR-1277-5p,
hsa-miR-1279, hsa-miR-128-3p, hsa-miR-1283, hsa-miR-1285-3p, hsa-miR-1286, hsa-miR-1287-5p, hsa-miR-1289, hsa-miR-129-5p, hsa-miR-1290, hsa-miR-1293, hsa-miR-1294, hsa-miR-1295a, hsa-miR-1296-3p, hsa-miR-1297, hsa-miR-1301-3p, hsa-miR-1304-3p, hsa-miR-1304-5p, hsa-miR-1306-5p, hsa-miR-1307-3p, hsa-miR-130b-5p, hsa-miR-132-3p, hsa-miR-1321, hsa-miR-133a-3p, hsa-miR-133a-5p, hsa-miR-133b,
hsa-miR-134-3p, hsa-miR-134-5p, hsa-miR-1343-3p, hsa-miR-1343-5p, hsa-miR-135b-3p, hsa-miR-138-2-3p, hsa-miR-138-5p, hsa-miR-139-5p, hsa-miR-140-5p, hsa-miR-141-3p, hsa-miR-141-5p, hsa-miR-142-5p, hsa-miR-143-3p, hsa-miR-143-5p, hsa-miR-144-3p, hsa-miR-145-5p, hsa-miR-1468-3p, hsa-miR-146a-3p, hsa-miR-146a-5p, hsa-miR-146b-5p, hsa-miR-148a-5p, hsa-miR-148b-3p, hsa-miR-148b-5p, hsa-miR-149-3p, hsa-miR-149-5p,
hsa-miR-150-5p, hsa-miR-153-5p, hsa-miR-1537-5p, hsa-miR-1538, hsa-miR-155-5p, hsa-miR-15a-5p, hsa-miR-15b-3p, hsa-miR-15b-5p, hsa-miR-16-5p, hsa-miR-17-5p, hsa-miR-181a-5p, hsa-miR-181b-5p, hsa-miR-181c-5p, hsa-miR-181d-5p, hsa-miR-1827, hsa-miR-183-5p, hsa-miR-186-3p, hsa-miR-186-5p, hsa-miR-187-3p, hsa-miR-187-5p, hsa-miR-188-5p, hsa-miR-18a-5p, hsa-miR-190a-3p, hsa-miR-1911-5p, hsa-miR-1914-5p,
hsa-miR-1915-3p, hsa-miR-192-5p, hsa-miR-193a-5p, hsa-miR-194-3p, hsa-miR-195-5p, hsa-miR-196a-5p, hsa-miR-196b-5p, hsa-miR-197-5p, hsa-miR-199a-5p, hsa-miR-199b-5p, hsa-miR-19a-3p, hsa-miR-19a-5p, hsa-miR-19b-1-5p, hsa-miR-19b-2-5p, hsa-miR-19b-3p, hsa-miR-200a-3p, hsa-miR-200a-5p, hsa-miR-200b-5p, hsa-miR-200c-5p, hsa-miR-202-3p, hsa-miR-204-3p, hsa-miR-204-5p, hsa-miR-205-5p, hsa-miR-2052, hsa-miR-2053,
hsa-miR-206, hsa-miR-20a-5p, hsa-miR-20b-3p, hsa-miR-20b-5p, hsa-miR-21-5p, hsa-miR-211-3p, hsa-miR-211-5p, hsa-miR-2110, hsa-miR-2113, hsa-miR-2114-5p, hsa-miR-2116-3p, hsa-miR-214-3p, hsa-miR-214-5p, hsa-miR-215-3p, hsa-miR-215-5p, hsa-miR-216a-3p, hsa-miR-216b-3p, hsa-miR-217-5p, hsa-miR-219a-2-3p, hsa-miR-219b-3p, hsa-miR-219b-5p, hsa-miR-22-3p, hsa-miR-221-3p, hsa-miR-222-3p, hsa-miR-223-5p,
hsa-miR-2276-3p, hsa-miR-2277-3p, hsa-miR-2355-5p, hsa-miR-2392, hsa-miR-23a-5p, hsa-miR-23b-5p, hsa-miR-24-3p, hsa-miR-2467-3p, hsa-miR-25-3p, hsa-miR-2682-5p, hsa-miR-26a-5p, hsa-miR-26b-5p, hsa-miR-27a-3p, hsa-miR-27b-3p, hsa-miR-28-3p, hsa-miR-28-5p, hsa-miR-2861, hsa-miR-296-5p, hsa-miR-297, hsa-miR-29a-3p, hsa-miR-29a-5p, hsa-miR-29b-2-5p, hsa-miR-29b-3p, hsa-miR-29c-3p, hsa-miR-302a-3p,
hsa-miR-302a-5p, hsa-miR-302b-3p, hsa-miR-302b-5p, hsa-miR-302c-3p, hsa-miR-302c-5p, hsa-miR-302d-3p, hsa-miR-302d-5p, hsa-miR-302e, hsa-miR-30a-3p, hsa-miR-30a-5p, hsa-miR-30b-3p, hsa-miR-30b-5p, hsa-miR-30c-1-3p, hsa-miR-30c-2-3p, hsa-miR-30c-5p, hsa-miR-30d-3p, hsa-miR-30d-5p, hsa-miR-30e-3p, hsa-miR-30e-5p, hsa-miR-31-5p, hsa-miR-3117-5p, hsa-miR-3118, hsa-miR-3120-3p, hsa-miR-3122, hsa-miR-3123,
hsa-miR-3124-3p, hsa-miR-3125, hsa-miR-3130-3p, hsa-miR-3132, hsa-miR-3133, hsa-miR-3135b, hsa-miR-3137, hsa-miR-3143, hsa-miR-3144-5p, hsa-miR-3148, hsa-miR-3150a-3p, hsa-miR-3150b-3p, hsa-miR-3153, hsa-miR-3154, hsa-miR-3158-3p, hsa-miR-3160-3p, hsa-miR-3160-5p, hsa-miR-3162-5p, hsa-miR-3163, hsa-miR-3164, hsa-miR-3167, hsa-miR-3174, hsa-miR-3175, hsa-miR-3177-5p, hsa-miR-3178,
hsa-miR-3179, hsa-miR-3180-5p, hsa-miR-3183, hsa-miR-3185, hsa-miR-3187-5p, hsa-miR-3191-3p, hsa-miR-3191-5p, hsa-miR-3192-5p, hsa-miR-3194-3p, hsa-miR-3199, hsa-miR-32-3p, hsa-miR-32-5p, hsa-miR-3202, hsa-miR-320a-3p, hsa-miR-320b, hsa-miR-320c, hsa-miR-320d, hsa-miR-320e, hsa-miR-324-5p, hsa-miR-326, hsa-miR-328-5p, hsa-miR-329-3p, hsa-miR-329-5p, hsa-miR-330-5p, hsa-miR-331-3p,
hsa-miR-335-3p, hsa-miR-335-5p, hsa-miR-338-3p, hsa-miR-339-5p, hsa-miR-340-5p, hsa-miR-342-3p, hsa-miR-346, hsa-miR-34a-5p, hsa-miR-34b-5p, hsa-miR-3529-5p, hsa-miR-3605-5p, hsa-miR-3606-3p, hsa-miR-3609, hsa-miR-361-3p, hsa-miR-361-5p, hsa-miR-3611, hsa-miR-3612, hsa-miR-3613-3p, hsa-miR-3614-3p, hsa-miR-3616-3p, hsa-miR-3616-5p, hsa-miR-3619-5p, hsa-miR-362-3p, hsa-miR-362-5p, hsa-miR-3620-3p,
hsa-miR-3622a-5p, hsa-miR-363-3p, hsa-miR-363-5p, hsa-miR-3649, hsa-miR-3652, hsa-miR-365a-5p, hsa-miR-365b-5p, hsa-miR-3664-5p, hsa-miR-3667-3p, hsa-miR-3668, hsa-miR-367-3p, hsa-miR-367-5p, hsa-miR-3672, hsa-miR-3679-3p, hsa-miR-3679-5p, hsa-miR-3680-3p, hsa-miR-3680-5p, hsa-miR-3681-3p, hsa-miR-3682-5p, hsa-miR-3688-3p, hsa-miR-3688-5p, hsa-miR-3689a-3p, hsa-miR-3689a-5p, hsa-miR-3689b-3p, hsa-miR-3689b-5p,
hsa-miR-3689c, hsa-miR-3689d, hsa-miR-3689e, hsa-miR-3689f, hsa-miR-3691-5p, hsa-miR-3692-5p, hsa-miR-3713, hsa-miR-3714, hsa-miR-372-3p, hsa-miR-373-3p, hsa-miR-374c-5p, hsa-miR-375-3p, hsa-miR-376a-3p, hsa-miR-376b-3p, hsa-miR-376b-5p, hsa-miR-376c-5p, hsa-miR-377-3p, hsa-miR-377-5p, hsa-miR-378a-3p, hsa-miR-378a-5p, hsa-miR-378j, hsa-miR-379-3p, hsa-miR-379-5p, hsa-miR-380-3p, hsa-miR-383-3p,
hsa-miR-383-5p, hsa-miR-3911, hsa-miR-3913-5p, hsa-miR-3914, hsa-miR-3916, hsa-miR-3918, hsa-miR-3924, hsa-miR-3925-5p, hsa-miR-3927-3p, hsa-miR-3928-5p, hsa-miR-3929, hsa-miR-3935, hsa-miR-3941, hsa-miR-3942-3p, hsa-miR-3960, hsa-miR-3976, hsa-miR-3977, hsa-miR-3978, hsa-miR-409-3p, hsa-miR-409-5p, hsa-miR-410-3p, hsa-miR-411-3p, hsa-miR-411-5p, hsa-miR-412-3p, hsa-miR-421,
hsa-miR-423-5p, hsa-miR-424-5p, hsa-miR-425-5p, hsa-miR-4251, hsa-miR-4253, hsa-miR-4256, hsa-miR-4261, hsa-miR-4266, hsa-miR-4268, hsa-miR-4270, hsa-miR-4271, hsa-miR-4273, hsa-miR-4274, hsa-miR-4275, hsa-miR-4276, hsa-miR-4278, hsa-miR-4284, hsa-miR-4286, hsa-miR-4287, hsa-miR-4291, hsa-miR-4292, hsa-miR-4294, hsa-miR-4302, hsa-miR-4307, hsa-miR-4308,
hsa-miR-431-5p, hsa-miR-4310, hsa-miR-4314, hsa-miR-4316, hsa-miR-432-3p, hsa-miR-432-5p, hsa-miR-4323, hsa-miR-4324, hsa-miR-4326, hsa-miR-4330, hsa-miR-4421, hsa-miR-4423-3p, hsa-miR-4424, hsa-miR-4426, hsa-miR-4428, hsa-miR-4429, hsa-miR-4430, hsa-miR-4433a-3p, hsa-miR-4433a-5p, hsa-miR-4433b-3p, hsa-miR-4433b-5p, hsa-miR-4435, hsa-miR-4441, hsa-miR-4443, hsa-miR-4446-3p,
hsa-miR-4447, hsa-miR-4451, hsa-miR-4452, hsa-miR-4453, hsa-miR-4455, hsa-miR-4457, hsa-miR-4458, hsa-miR-4465, hsa-miR-4472, hsa-miR-4474-3p, hsa-miR-4478, hsa-miR-4483, hsa-miR-4484, hsa-miR-4487, hsa-miR-4490, hsa-miR-4492, hsa-miR-4493, hsa-miR-4495, hsa-miR-4498, hsa-miR-449c-5p, hsa-miR-4500, hsa-miR-4501, hsa-miR-4503, hsa-miR-4504, hsa-miR-4505,
hsa-miR-4506, hsa-miR-450a-1-3p, hsa-miR-450a-2-3p, hsa-miR-450b-5p, hsa-miR-4510, hsa-miR-4512, hsa-miR-4524a-3p, hsa-miR-4524a-5p, hsa-miR-4524b-3p, hsa-miR-4524b-5p, hsa-miR-4528, hsa-miR-4533, hsa-miR-4534, hsa-miR-4538, hsa-miR-455-5p, hsa-miR-4635, hsa-miR-4636, hsa-miR-4637, hsa-miR-4638-5p, hsa-miR-4639-3p, hsa-miR-4639-5p, hsa-miR-4640-5p, hsa-miR-4643, hsa-miR-4646-5p, hsa-miR-4647,
hsa-miR-4649-3p, hsa-miR-4650-3p, hsa-miR-4651, hsa-miR-4652-5p, hsa-miR-4653-3p, hsa-miR-4654, hsa-miR-466, hsa-miR-4660, hsa-miR-4661-3p, hsa-miR-4662b, hsa-miR-4666a-3p, hsa-miR-4666a-5p, hsa-miR-4666b, hsa-miR-4668-5p, hsa-miR-4670-3p, hsa-miR-4672, hsa-miR-4675, hsa-miR-4677-5p, hsa-miR-4680-5p, hsa-miR-4683, hsa-miR-4684-5p, hsa-miR-4685-3p, hsa-miR-4685-5p, hsa-miR-4687-3p, hsa-miR-4688,
hsa-miR-4690-3p, hsa-miR-4691-5p, hsa-miR-4694-3p, hsa-miR-4694-5p, hsa-miR-4695-3p, hsa-miR-4695-5p, hsa-miR-4696, hsa-miR-4697-3p, hsa-miR-4699-3p, hsa-miR-4700-3p, hsa-miR-4703-3p, hsa-miR-4704-3p, hsa-miR-4705, hsa-miR-4707-3p, hsa-miR-4708-5p, hsa-miR-4710, hsa-miR-4712-3p, hsa-miR-4712-5p, hsa-miR-4713-5p, hsa-miR-4714-5p, hsa-miR-4716-3p, hsa-miR-4717-3p, hsa-miR-4718, hsa-miR-4719, hsa-miR-4721,
hsa-miR-4722-5p, hsa-miR-4723-3p, hsa-miR-4725-3p, hsa-miR-4726-3p, hsa-miR-4726-5p, hsa-miR-4728-5p, hsa-miR-4729, hsa-miR-4731-3p, hsa-miR-4731-5p, hsa-miR-4732-3p, hsa-miR-4733-3p, hsa-miR-4736, hsa-miR-4739, hsa-miR-4741, hsa-miR-4743-3p, hsa-miR-4745-3p, hsa-miR-4747-3p, hsa-miR-4750-3p, hsa-miR-4752, hsa-miR-4755-3p, hsa-miR-4755-5p, hsa-miR-4756-5p, hsa-miR-4762-3p, hsa-miR-4762-5p, hsa-miR-4763-3p,
hsa-miR-4763-5p, hsa-miR-4764-5p, hsa-miR-4768-3p, hsa-miR-4768-5p, hsa-miR-4769-5p, hsa-miR-4770, hsa-miR-4772-3p, hsa-miR-4772-5p, hsa-miR-4773, hsa-miR-4774-5p, hsa-miR-4778-3p, hsa-miR-4778-5p, hsa-miR-4779, hsa-miR-4781-5p, hsa-miR-4782-5p, hsa-miR-4784, hsa-miR-4789-3p, hsa-miR-4789-5p, hsa-miR-4793-5p, hsa-miR-4794, hsa-miR-4795-5p, hsa-miR-4796-3p, hsa-miR-4797-5p, hsa-miR-4798-5p, hsa-miR-4801,
hsa-miR-4802-3p, hsa-miR-4802-5p, hsa-miR-4804-3p, hsa-miR-483-3p, hsa-miR-483-5p, hsa-miR-484, hsa-miR-485-5p, hsa-miR-486-3p, hsa-miR-490-3p, hsa-miR-491-3p, hsa-miR-491-5p, hsa-miR-494-3p, hsa-miR-495-3p, hsa-miR-497-5p, hsa-miR-498-5p, hsa-miR-4999-5p, hsa-miR-5000-5p, hsa-miR-5001-3p, hsa-miR-5001-5p, hsa-miR-5006-3p, hsa-miR-5006-5p, hsa-miR-5007-3p, hsa-miR-5007-5p, hsa-miR-500a-5p, hsa-miR-500b-3p,
hsa-miR-500b-5p, hsa-miR-5010-3p, hsa-miR-5011-3p, hsa-miR-5011-5p, hsa-miR-503-5p, hsa-miR-504-3p, hsa-miR-506-5p, hsa-miR-507, hsa-miR-5088-3p, hsa-miR-5088-5p, hsa-miR-5089-5p, hsa-miR-5100, hsa-miR-511-3p, hsa-miR-512-3p, hsa-miR-513a-3p, hsa-miR-513a-5p, hsa-miR-513b-3p, hsa-miR-513b-5p, hsa-miR-513c-3p, hsa-miR-513c-5p, hsa-miR-514a-5p, hsa-miR-514b-5p, hsa-miR-515-5p, hsa-miR-516b-5p, hsa-miR-5187-5p,
hsa-miR-5189-5p, hsa-miR-518a-5p, hsa-miR-518c-5p, hsa-miR-5190, hsa-miR-5191, hsa-miR-5193, hsa-miR-5195-3p, hsa-miR-5195-5p, hsa-miR-5196-3p, hsa-miR-5197-3p, hsa-miR-519a-3p, hsa-miR-519b-3p, hsa-miR-519c-3p, hsa-miR-519d-3p, hsa-miR-519e-5p, hsa-miR-520a-3p, hsa-miR-520b-3p, hsa-miR-520c-3p, hsa-miR-520d-3p, hsa-miR-520d-5p, hsa-miR-520e-3p, hsa-miR-520g-3p, hsa-miR-520h, hsa-miR-524-3p, hsa-miR-524-5p,
hsa-miR-525-3p, hsa-miR-526b-3p, hsa-miR-526b-5p, hsa-miR-527, hsa-miR-532-3p, hsa-miR-541-3p, hsa-miR-542-3p, hsa-miR-544a, hsa-miR-544b, hsa-miR-545-5p, hsa-miR-548a-3p, hsa-miR-548a-5p, hsa-miR-548ab, hsa-miR-548ad-5p, hsa-miR-548ae-3p, hsa-miR-548ae-5p, hsa-miR-548ah-3p, hsa-miR-548ah-5p, hsa-miR-548aj-3p, hsa-miR-548aj-5p, hsa-miR-548ak, hsa-miR-548am-3p, hsa-miR-548am-5p, hsa-miR-548an, hsa-miR-548ao-5p,
hsa-miR-548ap-5p, hsa-miR-548aq-3p, hsa-miR-548aq-5p, hsa-miR-548ar-3p, hsa-miR-548ar-5p, hsa-miR-548as-5p, hsa-miR-548au-5p, hsa-miR-548av-3p, hsa-miR-548av-5p, hsa-miR-548aw, hsa-miR-548ax, hsa-miR-548ay-5p, hsa-miR-548az-3p, hsa-miR-548b-3p, hsa-miR-548b-5p, hsa-miR-548bb-5p, hsa-miR-548c-3p, hsa-miR-548c-5p, hsa-miR-548d-5p, hsa-miR-548e-3p, hsa-miR-548e-5p, hsa-miR-548f-3p, hsa-miR-548f-5p, hsa-miR-548g-3p, hsa-miR-548g-5p,
hsa-miR-548h-5p, hsa-miR-548i, hsa-miR-548j-3p, hsa-miR-548j-5p, hsa-miR-548k, hsa-miR-548l, hsa-miR-548m, hsa-miR-548n, hsa-miR-548o-5p, hsa-miR-548p, hsa-miR-548v, hsa-miR-548w, hsa-miR-548x-3p, hsa-miR-548x-5p, hsa-miR-548y, hsa-miR-550a-3p, hsa-miR-550b-3p, hsa-miR-556-5p, hsa-miR-557, hsa-miR-558, hsa-miR-5580-3p, hsa-miR-5582-3p, hsa-miR-5582-5p, hsa-miR-5586-3p, hsa-miR-5587-5p,
hsa-miR-5589-3p, hsa-miR-5589-5p, hsa-miR-559, hsa-miR-5590-3p, hsa-miR-561-5p, hsa-miR-564, hsa-miR-567, hsa-miR-568, hsa-miR-5680, hsa-miR-5681b, hsa-miR-5682, hsa-miR-5685, hsa-miR-5688, hsa-miR-569, hsa-miR-5691, hsa-miR-5692b, hsa-miR-5692c, hsa-miR-5693, hsa-miR-5696, hsa-miR-5697, hsa-miR-5698, hsa-miR-5699-3p, hsa-miR-5704, hsa-miR-5706, hsa-miR-573,
hsa-miR-574-5p, hsa-miR-577, hsa-miR-578, hsa-miR-5787, hsa-miR-579-3p, hsa-miR-580-3p, hsa-miR-585-5p, hsa-miR-589-3p, hsa-miR-589-5p, hsa-miR-590-5p, hsa-miR-593-3p, hsa-miR-595, hsa-miR-603, hsa-miR-605-3p, hsa-miR-6069, hsa-miR-607, hsa-miR-6074, hsa-miR-6075, hsa-miR-608, hsa-miR-6081, hsa-miR-6083, hsa-miR-6086, hsa-miR-6088, hsa-miR-6089, hsa-miR-609,
hsa-miR-612, hsa-miR-6126, hsa-miR-6127, hsa-miR-6129, hsa-miR-613, hsa-miR-6130, hsa-miR-6131, hsa-miR-6133, hsa-miR-6134, hsa-miR-615-3p, hsa-miR-617, hsa-miR-618, hsa-miR-619-3p, hsa-miR-619-5p, hsa-miR-621, hsa-miR-623, hsa-miR-624-3p, hsa-miR-625-5p, hsa-miR-627-3p, hsa-miR-627-5p, hsa-miR-628-5p, hsa-miR-629-3p, hsa-miR-630, hsa-miR-634, hsa-miR-642b-5p,
hsa-miR-646, hsa-miR-649, hsa-miR-6499-3p, hsa-miR-650, hsa-miR-6504-3p, hsa-miR-6506-5p, hsa-miR-6508-5p, hsa-miR-6511a-3p, hsa-miR-6511b-3p, hsa-miR-6511b-5p, hsa-miR-6512-3p, hsa-miR-6513-3p, hsa-miR-6513-5p, hsa-miR-6514-3p, hsa-miR-6514-5p, hsa-miR-6516-3p, hsa-miR-652-5p, hsa-miR-654-3p, hsa-miR-654-5p, hsa-miR-655-3p, hsa-miR-655-5p, hsa-miR-656-3p, hsa-miR-660-3p, hsa-miR-661, hsa-miR-662,
hsa-miR-664a-3p, hsa-miR-664a-5p, hsa-miR-664b-3p, hsa-miR-665, hsa-miR-671-5p, hsa-miR-6716-5p, hsa-miR-6720-5p, hsa-miR-6721-5p, hsa-miR-6728-3p, hsa-miR-6728-5p, hsa-miR-6729-3p, hsa-miR-6730-3p, hsa-miR-6731-5p, hsa-miR-6732-3p, hsa-miR-6732-5p, hsa-miR-6733-5p, hsa-miR-6734-3p, hsa-miR-6735-3p, hsa-miR-6736-3p, hsa-miR-6739-3p, hsa-miR-6739-5p, hsa-miR-6740-3p, hsa-miR-6741-3p, hsa-miR-6742-3p, hsa-miR-6743-5p,
hsa-miR-6744-5p, hsa-miR-6745, hsa-miR-6746-5p, hsa-miR-6747-3p, hsa-miR-6749-3p, hsa-miR-6751-5p, hsa-miR-6752-5p, hsa-miR-6754-3p, hsa-miR-6754-5p, hsa-miR-6755-5p, hsa-miR-6756-5p, hsa-miR-6758-3p, hsa-miR-6760-5p, hsa-miR-6763-5p, hsa-miR-6764-3p, hsa-miR-6764-5p, hsa-miR-6766-5p, hsa-miR-6768-3p, hsa-miR-6768-5p, hsa-miR-6769a-3p, hsa-miR-6769a-5p, hsa-miR-6769b-3p, hsa-miR-6769b-5p, hsa-miR-6770-5p, hsa-miR-6771-5p,
hsa-miR-6772-5p, hsa-miR-6773-3p, hsa-miR-6776-3p, hsa-miR-6776-5p, hsa-miR-6777-3p, hsa-miR-6778-3p, hsa-miR-6779-5p, hsa-miR-6780a-5p, hsa-miR-6780b-5p, hsa-miR-6782-3p, hsa-miR-6783-3p, hsa-miR-6783-5p, hsa-miR-6785-5p, hsa-miR-6787-3p, hsa-miR-6788-5p, hsa-miR-6789-3p, hsa-miR-6790-3p, hsa-miR-6791-3p, hsa-miR-6791-5p, hsa-miR-6792-3p, hsa-miR-6792-5p, hsa-miR-6793-3p, hsa-miR-6794-3p, hsa-miR-6794-5p, hsa-miR-6795-5p,
hsa-miR-6796-3p, hsa-miR-6797-5p, hsa-miR-6798-3p, hsa-miR-6799-5p, hsa-miR-6800-3p, hsa-miR-6803-5p, hsa-miR-6804-5p, hsa-miR-6805-3p, hsa-miR-6805-5p, hsa-miR-6806-3p, hsa-miR-6806-5p, hsa-miR-6807-5p, hsa-miR-6808-3p, hsa-miR-6808-5p, hsa-miR-6809-3p, hsa-miR-6810-5p, hsa-miR-6811-3p, hsa-miR-6811-5p, hsa-miR-6812-3p, hsa-miR-6814-5p, hsa-miR-6815-5p, hsa-miR-6817-3p, hsa-miR-6818-3p, hsa-miR-6820-3p, hsa-miR-6821-3p,
hsa-miR-6824-3p, hsa-miR-6825-5p, hsa-miR-6826-3p, hsa-miR-6829-3p, hsa-miR-6829-5p, hsa-miR-6831-5p, hsa-miR-6832-3p, hsa-miR-6832-5p, hsa-miR-6833-3p, hsa-miR-6835-5p, hsa-miR-6836-3p, hsa-miR-6837-3p, hsa-miR-6837-5p, hsa-miR-6838-5p, hsa-miR-6839-5p, hsa-miR-6840-3p, hsa-miR-6841-3p, hsa-miR-6842-5p, hsa-miR-6845-3p, hsa-miR-6846-3p, hsa-miR-6846-5p, hsa-miR-6848-5p, hsa-miR-6849-3p, hsa-miR-6851-5p, hsa-miR-6852-5p,
hsa-miR-6856-3p, hsa-miR-6857-5p, hsa-miR-6859-5p, hsa-miR-6860, hsa-miR-6862-5p, hsa-miR-6864-3p, hsa-miR-6865-3p, hsa-miR-6865-5p, hsa-miR-6866-3p, hsa-miR-6867-5p, hsa-miR-6869-5p, hsa-miR-6871-3p, hsa-miR-6873-3p, hsa-miR-6874-3p, hsa-miR-6879-3p, hsa-miR-6881-3p, hsa-miR-6882-3p, hsa-miR-6883-5p, hsa-miR-6884-3p, hsa-miR-6884-5p, hsa-miR-6885-3p, hsa-miR-6885-5p, hsa-miR-6886-3p, hsa-miR-6887-5p, hsa-miR-6890-3p,
hsa-miR-6892-5p, hsa-miR-6893-5p, hsa-miR-6894-5p, hsa-miR-6895-3p, hsa-miR-7-1-3p, hsa-miR-7-2-3p, hsa-miR-7-5p, hsa-miR-7106-5p, hsa-miR-7107-5p, hsa-miR-7108-3p, hsa-miR-7108-5p, hsa-miR-7109-5p, hsa-miR-7110-3p, hsa-miR-7110-5p, hsa-miR-7113-5p, hsa-miR-7114-5p, hsa-miR-7150, hsa-miR-7151-5p, hsa-miR-7152-5p, hsa-miR-7153-3p, hsa-miR-7153-5p, hsa-miR-7154-3p, hsa-miR-7154-5p, hsa-miR-7156-5p, hsa-miR-7157-5p,
hsa-miR-7160-3p, hsa-miR-7160-5p, hsa-miR-7162-3p, hsa-miR-744-3p, hsa-miR-7515, hsa-miR-758-3p, hsa-miR-761, hsa-miR-762, hsa-miR-765, hsa-miR-766-3p, hsa-miR-766-5p, hsa-miR-767-5p, hsa-miR-769-5p, hsa-miR-770-5p, hsa-miR-7845-5p, hsa-miR-7847-3p, hsa-miR-7849-3p, hsa-miR-7851-3p, hsa-miR-7852-3p, hsa-miR-7854-3p, hsa-miR-7855-5p, hsa-miR-7973, hsa-miR-7977, hsa-miR-8052, hsa-miR-8054,
hsa-miR-8055, hsa-miR-8056, hsa-miR-8060, hsa-miR-8064, hsa-miR-8066, hsa-miR-8067, hsa-miR-8072, hsa-miR-8080, hsa-miR-8081, hsa-miR-8082, hsa-miR-8083, hsa-miR-8085, hsa-miR-8087, hsa-miR-8485, hsa-miR-873-5p, hsa-miR-876-5p, hsa-miR-877-3p, hsa-miR-877-5p, hsa-miR-887-5p, hsa-miR-890, hsa-miR-891a-3p, hsa-miR-892b, hsa-miR-892c-5p, hsa-miR-9-5p, hsa-miR-922,
hsa-miR-924, hsa-miR-92a-2-5p, hsa-miR-92a-3p, hsa-miR-92b-3p, hsa-miR-93-5p, hsa-miR-936, hsa-miR-937-5p, hsa-miR-938, hsa-miR-939-3p, hsa-miR-939-5p, hsa-miR-940, hsa-miR-942-3p, hsa-miR-942-5p, hsa-miR-95-5p, hsa-miR-98-5p, hsa-miR-99b-5p
